Relations of Homo sapiens PTPRJ in MSigDB transcription factor motif sets, through Pathway Commons

PTPRJ has its expression controlled by GCM1; HIF1A; HNF1A; LEF1; LMO2; MAZ; MYOD1; MYOG; POU2F1; SP1; SPI1; TCF3; TEAD1.